microRNA set: Behcet Disease
Species: Homo sapiens
Database: miEAA, HMDD precursor

microRNAs (13):
hsa-mir-25, hsa-mir-4488, hsa-mir-182, hsa-mir-93, hsa-mir-146a, hsa-mir-106b, hsa-mir-638, hsa-mir-139, hsa-mir-196a-2, hsa-mir-326, hsa-mir-499a, hsa-mir-155, hsa-mir-122b
